RNA endonuclease activity, producing 3'-phosphomonoesters (GO:0016892)
Homo sapiens, miEAA, GO Annotations indirect mature

microRNAs (3):
hsa-miR-375-3p hsa-miR-15a-5p hsa-miR-16-5p
